Organism: Rattus norvegicus
Source: Rat Genome Database disease ontology annotations
Evidence codes: ISO sequence orthology

Genes annotated directly (1):
- Tsen34 (tRNA splicing endonuclease subunit 34): ISO from CTD; ISO from OMIM; ISO from ClinVar PMID:18414213

Disease: pontocerebellar hypoplasia type 2C
A severe pontocerebellar hypoplasia that is characterized by progressive microcephaly, extrapyramidal dyskinesia, seizure and failure to thrive, has material basis in autosomal recessive inheritance of mutation in the TSEN34 gene.
Identifier: DOID:0060269
Synonyms: PCH2C; TSEN34-RELATED CONDITION
Parent terms: is a autosomal recessive disease; is a pontocerebellar hypoplasia type 2
